# receptor localization to non-motile cilium

Organism: Homo sapiens
Source: Gene Ontology annotations
Aspect: biological process
Evidence codes: IBA biological aspect of ancestor

A process in which a receptor is transported to, or maintained in, a location within a non-motile cilium.

Genes annotated directly (3):
- ARL13A (ARF like GTPase 13A): involved in, IBA
- ARL13B (ARF like GTPase 13B): involved in, IBA
- BBIP1 (BBSome interacting protein 1): involved in, IBA

Identifier: GO:0097500
Parent terms: is a protein localization to non-motile cilium; is a protein localization to ciliary membrane
